Transcription factor: ATF7 (activating transcription factor 7)
Species: Homo sapiens
Database: ChEA3 tissue library, heart
Content: genes co-expressed with the factor in samples of this tissue

Co-expressed genes (300):
SPNS1, GAN, STK4, PDPR, TRIM41, TIRAP, DCP1A, HMBOX1, HAPSTR1, RP11-1277A3.2, NFATC3, GPR146, PDPK1, EIF4ENIF1, PTEN, RP11-345P4.6, RP1-283E3.4, KIF28P, AC006116.20, RP11-384K6.6, POLR1HASP, RP11-274B21.2, GLUD1P3, MYADM, TRAF3IP3,
RP4-631H13.6, SLC71A3P, SYNM, RP11-303G3.6, SPAAR, RP11-295P9.13, RPL23AP64, AC129778.2, RP11-330M2.4, GTF2IP12, GHRL, CCDC200, RGS5, PIK3R6, VDAC1P8, IDS, BMS1P4, CSPG4P13, HNRNPCP7, AC007283.4, AP000350.6, HMGN2P46, RP5-1173I20.1, RP11-141C7.2, BPIFB9P,
SEC16B, RP11-236F9.2, RP11-134G8.6, CDR1, LMLN, RP11-848P1.9, SPDYE5, ZNRF2P2, ST7, KRTAP5-11, PARGP1, RP1-274L7.4, AC009120.3, SLC16A6, HCG9P5, RP13-33H18.1, SIGLEC11, REP15, HSD17B13, RP11-574E24.3, ZFAT, SLC24A4, VPS11, BMS1P3, XX-CR54.1,
ZFP92, SHISAL2A, RP11-50E11.2, RP11-96C23.11, ZFP41, HSD3BP5, LRRC37BP1, SDHAP1, YTHDF3, RP11-123K3.4, ADAM20P1, TMED6, ITFG1, SPDYE1, RP11-27I1.4, SPDYE2B, BCORP1, HCG27, LINC00674, RP11-697N18.3, ZNF550, RP11-381O7.3, FLRT1, ANKRD20A17P, RP11-504P24.3,
CASP8AP2, RP11-795F19.5, NLRP11, LINC00431, RPL23AP87, INSL6, GJA9, RP11-551L14.8, PTPRVP, PPIEL, VXN, RP11-507M3.1, RP3-391O22.3, CEP164P1, BMS1P22, CD33, BP-2189O9.2, RP4-803A2.2, RHBDL2, RRN3P2, FAM231D, RPL23AP34, SUGT1P3, RP11-822E23.6, GS1-114I9.3,
MKRN3, LRTM3, FXYD2, RP11-106M3.2, POLDIP2, RP11-407P15.1, RP11-353N4.5, PRSS51, RP11-834C11.7, TEX21P, FAM182B, ZNF512, PAX9, ZNF839P1, RP11-497H16.7, MISFA, AF011889.5, PDZK1P1, IL2RA, PZP2P, PTCHD3P1, C20orf204, RP11-506K19.1, FAM91A1, NUDT3,
RP4-614O4.11, RP11-848G14.2, LRRC37A6P, ABCB1, CC2D2B, SAXO2, AC027682.1, XXBAC-BPG181B23.6, FTCDNL1, C10orf143, RPL23AP53, CYP4A11, RPL23AP18, TAT, AC002429.5, AC025335.1, GOLGA8M, ANKRD20A5P, CYP2G1P, PGBD4P3, NUP210P3, FLG, NINJ2, RP5-867C24.1, NCK2,
RP11-73B2.6, KIAA0040, RP11-466F5.6, CTD-3088G3.8, TRDC, ULK4P3, MBL1P, RP11-755J8.1, TPTE2P6, AKR1C8, PDPK2P, RRN3P3, SIGLEC6, RPS4XP16, RP11-274B21.13, CTC-459F4.6, PKD1L3, IQSEC3, RP11-382B18.5, RP11-231P20.5, RP11-182J1.14, RP11-77K12.5, ACKR5, DFFBP1, AC093642.5,
SCN1A, CTB-167G5.6, ACOT6, SMURF2P1, HCAR2, AC004381.8, BMS1P17, TPTE2P2, RP11-885B4.2, BEND3P1, IFNAR2, OR7E47P, MUC22, BP-2171C21.2, RFPL3S, OR5BK1P, GXYLT1P4, ENPP7P4, RP11-184J23.2, LGALS17A, RPS21P4, CYP4F2, OR8T1P, RP11-84A14.6, CTD-2649C14.1,
CCDC192, RNASE2, RPL13P6, PPP1R42, ACSM4, WEE2, BP-21264C1.1, SUGT1P1, INHCAP, PA2G4P4, PINK1, PDXDC2P, SPINK13, BPIFB1, GUCY2C, GPR79P, PFN1P4, RP11-403I13.4, NKAPP1, C4BPA, DCST1, RP11-69H7.2, ULK4P2, FAM186A, MRPL35P3,
CD48, SPDYE18, KIZ, SNX18P3, MUC5B, SLC35F4, MGAM2, HSD3B1, RP11-1221G12.2, SAA2, MIPEPP3, RP11-495P10.10, SRARP, SEPTIN14P19, ENDOU, TP53TG3D, RP11-1223D19.2, PFN1P6, SMIM2, ACMSD, NT5C1B, LAP3, ATP6V0D2, RCL1, AC016582.2,
CELF6, AGAP13P, NOL12, RP11-111F5.5, RP11-553K23.2, RP11-419C5.2, FAM238A, LRRC77P, RP11-213G2.1, BMS1P7, SPINK7, ULK4P1, ZPR1P1, AGAP10P, FBXW10B, DNAAF4, SCIMP, OR2A1, KRT6A, RP11-104G3.2, MICE, AC090958.5, CTXND1, AC000095.12, RP11-343C2.9
